Organism: Mus musculus
Source: CellMarker 2.0
Tissue: Ovary
Condition: normal

Marker genes (3):
- Aldh1a2 (aldehyde dehydrogenase family 1, subfamily A2): experiment (PMID 32367190)
- Lhx9 (LIM homeobox protein 9): experiment (PMID 32367190)
- Upk3b (uroplakin 3B): experiment (PMID 32367190)

Cell type: Mesothelial cell, Ovary
Cell Ontology: CL:0000077
Papers: Dissecting the initiation of female meiosis in the mouse at single-cell resolution. Cellular and molecular life sciences : CMLS 2020 (PMID 32367190)
